autophagy cargo adaptor activity
Saccharomyces cerevisiae S288C, Gene Ontology annotations

The binding activity of a molecule that brings together a cargo, targeted for degradation via autophagy, to a phagophore.

Identifier: GO:0160247
Synonyms: autophagy adaptor activity; selective autophagy receptor activity
Parent terms: is a protein-macromolecule adaptor activity
Child terms with annotated genes: autophagosome-membrane adaptor activity (4)
Aspect: molecular function
Evidence codes: IDA direct assay; IPI physical interaction

Genes annotated directly (2):
- ATG36 (Atg36p): enables, IDA (part of pexophagy; occurs in peroxisome) PMID:22643220; IPI with PEX13 (part of pexophagy; occurs in peroxisome) PMID:22643220
- ATG45 (Atg45p): enables, IDA PMID:38832010

Further genes annotated to more specific terms (4):
- ATG11 (autophagy protein ATG11)
- ATG32 (mitophagy protein ATG32)
- PHB1 (prohibitin subunit PHB1)
- PHB2 (prohibitin subunit PHB2)
